iron ion transmembrane transporter activity
Caenorhabditis elegans, Gene Ontology annotations

Enables the transfer of iron (Fe) ions from one side of a membrane to the other.

Identifier: GO:0005381
Synonyms: iron cation channel activity; iron channel activity; iron transporter activity; transmembrane iron ion permease activity; transmembrane iron permease activity
Parent terms: is a transition metal ion transmembrane transporter activity
Child terms with annotated genes: ferrous iron transmembrane transporter activity (1)
Aspect: molecular function
Evidence codes: IBA biological aspect of ancestor; IEA electronic annotation

Genes annotated directly (6):
- fpn-1.1 (Solute carrier family 40 member): enables, IEA
- fpn-1.2 (Solute carrier family 40 member): enables, IEA
- slc-25A37 (Mitoferrin): enables, IEA
- smf-1 (NRAMP-like transporter smf-1): enables, IBA
- smf-2 (NRAMP-like transporter smf-2): enables, IBA
- smf-3 (NRAMP-like transporter smf-3): enables, IBA
